PMC8217513-41467 2021 23501 MOESM3 ESM.xlsx-m6A Down shMETTL3 Vs Control-Unnamed 5
Homo sapiens, Enrichr library Rummagene signatures

Study: PMC8217513
Set type: gene sets mined from supplementary tables of open-access papers
Resource: https://rummagene.com/

Labelled down (1076):
A4GALT ABCC5 ABCF1 ABL1 ABL2 ABR ABTB3 ACBD6 ACIN1 ACSL3 ACTN1 ACTN4 ADAM12 ADAT3 ADGRL2 ADNP2 ADO ADRB1 AFAP1L2 AFF1 AGPAT3 AGRN AGTPBP1 AHNAK AHNAK2
AKAP17A AKAP17BP AKAP8L AKAP9 ALDH1B1 ALKBH4 ALPK3 ALS2 AMBRA1 AMMECR1L ANKMY1 ANKRD11 ANKS6 ANXA5 AOPEP AP1G1 AP3D1 AP4E1 APC ARF6 ARFGAP1 ARFRP1 ARHGAP1 ARHGAP21 ARHGAP26
ARHGAP39 ARHGAP45 ARHGAP5 ARHGEF10 ARHGEF11 ARHGEF38 ARID4B ARID5B ARNT ARSJ ASXL1 ATAD2B ATG14 ATG3 ATL2 ATN1 ATOSA ATP2A2 ATP2B4 ATXN7L3 AXIN1 B3GNT8 B4GALNT3 B4GALT7 B4GAT1
BAMBI BBC3 BBS10 BCAP29 BCAR1 BCL10 BCL9L BCOR BHLHE40 BICD2 BICRA BIRC2 BIRC5 BLOC1S2 BLTP2 BMP8A BMP8B BMS1 BORA BPNT2 BRAF BRIP1 BRPF3 BSN BTBD3
BTBD8 BTG1 C1R CABIN1 CACTIN CACUL1 CAMK2G CAMSAP2 CAPNS2 CARM1 CASTOR2 CASTOR3P CBLB CC2D1A CCDC32 CCDC34 CCDC43 CCDC50 CCDC77 CCDC97 CCNJL CCNT2 CCP110 CCR7 CCT6A
CDC50B CDC6 CDH1 CDK12 CDK13 CDK6 CDKL5 CEBPD CELSR1 CELSR2 CENPF CENPO CEP152 CEP170 CEP170B CEP250 CEP68 CHD2 CHID1 CHMP1B CHMP6 CHPF2 CHRM3 CHST10 CHST15
CIAO1 CIRBP CIT CKAP2L CKAP4 CLCN3 CLEC16A CLIP2 CLPB CLPP CLSTN1 CMTM1 CNNM2 CNNM4 CNOT12 CNOT2 CNOT9 CNPY2 CNTD1 CNTF COA7 COASY COBLL1 COG2 COL4A5
COL4A6 COLGALT1 COPA COPS7B COQ9 COXFA4 CREBZF CRYBG3 CSNK1A1 CSNK1D CTAG1A CTAG1B CTNS CTSZ CTTNBP2NL CUX1 CWF19L2 CYP1A1 CYP1B1 CYP4F3 CYTH3 DAB2IP DAGLB DBF4 DCAF17
DCAF7 DCLRE1A DCP2 DCTN5 DDX21 DDX47 DDX5 DEDD2 DEGS1 DENND10 DENND10P1 DENND1B DFFA DGCR8 DHCR24 DHDDS DHTKD1 DHX33 DIAPH1 DICER1 DIPK2A DLG5 DLX4 DLX6 DNAJA4
DNAJB1 DNAJC3 DNLZ DNM2 DOCK5 DOHH DOLK DPH3 DPH3P1 DPY19L4 DSC3 DUSP9 E2F2 E2F3 E2F7 ECSIT EEIG1 EFS EGR1 EHBP1L1 EHD4 EHMT1 ELF1 ELMO2 ELP3
ENDOD1 ENSA EP300 EPB41L1 EPB41L2 EPG5 EPN2 EPRS1 EPS15L1 ERC1 ERCC5 ERCC6L ERLIN1 ETF1 EVPL EWSR1 EXO5 EXOC3 EXOC7 EXOSC2 EXTL3 FAAP100 FAAP20 FAM117B FAM156A
FAM156B FAM161A FAM168A FAM185A FAM3A FANCD2 FAT1 FAT4 FBXL12 FBXO3 FBXO38 FECH FEM1C FEN1 FGD1 FHDC1 FIZ1 FJX1 FLVCR1 FOXD4 FOXD4L1 FOXD4L3 FOXD4L4 FOXD4L5 FOXD4L6
FOXF2 FOXK1 FOXO1 FOXP4 FOXRED2 FRMD4A FRMD4B FYCO1 FZD5 FZD7 FZR1 GALNS GALNT2 GALNT3 GALNT5 GAPVD1 GATD3 GCC2 GDF11 GGNBP2 GHR GINS4 GJA3 GJB5 GJC1
GLS GNA11 GNAL GNAS GNG4 GNL3L GNS GOLGA3 GOLM1 GOSR2 GPATCH8 GPBP1 GPI GPR27 GPR39 GRAMD2A GRAMD4 GREB1L GRINA GRIPAP1 GRPEL2 GTF2A1 GTF2E1 GTF3C3 GUCA1B
GYS1 HAS3 HCFC1 HCN2 HDAC5 HECA HECTD4 HELZ HES2 HGSNAT HIC1 HIC2 HIF1A HIP1 HIVEP2 HK2 HLCS HLTF HMCES HMGA1 HNRNPA0 HNRNPA2B1 HNRNPAB HNRNPF HNRNPU
HP1BP3 HPGD HPS5 HS6ST1 HS6ST2 HSD17B11 HSP90AA1 HSP90AA4P HSPA12A ID2 IER5L IFIT1 IFIT1B IFNAR1 IGHMBP2 IGSF3 IKBIP IL13RA1 IMMT INAVA ING1 INO80 INTS15 INTS3 INTS5
IP6K2 IPO5 IQCC IRF2 IRS2 IRX1 ISG20L2 ITGA3 ITGB5 ITGB8 JADE2 JAG2 JPH1 JRK KCNG1 KCNJ13 KCNS3 KCTD15 KDF1 KDM4D KDM4E KDM4F KDSR KIAA0232 KIAA0319L
KIAA0513 KIAA0753 KIF13A KIF1B KIRREL1 KLF13 KLF5 KLHL24 KLHL28 KMT2C KREMEN2 KRT15 KRT6A KRT6B KRT6C L3MBTL2 LAMC1 LAMC2 LARP1 LAS1L LATS2 LCMT2 LDAH LDLR LENG9
LGALSL LIMA1 LITAF LIX1L LMNA LNX1 LPAR5 LPP LRATD2 LRFN3 LRIG2 LRP10 LRP6 LRRC14 LRRC8A LRRC8C LRRC8D LRRC8E LRRN2 LRSAM1 LTBR LUC7L3 LZTS2 MAD1L1 MADD
MAFF MAFG MAML2 MAN1A2 MAN2B2 MAP1B MAP1LC3B MAP1LC3B2 MAP2K3 MAP3K11 MAP3K3 MAP3K9 MAP4 MAP7D1 MAPK1 MAPK13 MAPK3 MAPK6 MAPK9 MARK2 MATCAP1 MAVS MC1R MCL1 MCM3AP
MED13 METTL14 METTL16 METTL18 MFAP1 MFAP3 MFN2 MFSD11 MGA MGAT1 MGAT2 MGAT5 MID1IP1 MIEF1 MKKS MLLT1 MLLT6 MMAB MMS22L MOAP1 MOB1A MOB2 MOB3B MON2 MORN4
MPHOSPH10 MPRIP MR1 MRPL40 MRPL57 MRPS11 MRPS26 MRTFA MSANTD3 MSL2 MSN MST1R MTA2 MTA3 MTCL2 MTERF2 MTF1 MTHFSD MTMR3 MTR MXD3 MYBBP1A NAA50 NACC1 NADK
NADK2 NATD1 NAXD NCAPH2 NCEH1 NCK2 NCOA1 NDOR1 NDST1 NDUFC1 NECTIN2 NELFA NEO1 NEURL1B NFAT5 NFE2L1 NFIL3 NFYA NHS NIT2 NKAPD1 NKRF NKTR NME1 NMT1
NOS1AP NOTCH2 NOTCH3 NPLOC4 NPR3 NRG1 NSD3 NSDHL NSUN4 NUAK1 NUP153 NUP62 NUPR1 NUTM2A NUTM2B NUTM2D NUTM2E NUTM2F NUTM2G OBI1 OCEL1 OFD1 OS9 OSBPL2 OSTC
OVOL1 PABPC4L PALM PALM2AKAP2 PAPLN PARD3 PATL1 PATZ1 PBX2 PBXIP1 PCBP1 PCDH1 PCDH19 PCDHAC1 PCDHB6 PCDHGA9 PCF11 PCLO PCMTD2 PCNT PDLIM2 PDP1 PDP2 PDXDC1 PDXDC2P
PDXK PDZD7 PELO PELP1 PEX26 PFKL PGAP6 PGGHG PGRMC2 PHC2 PHF12 PHF20 PHKG2 PHLPP1 PIDD1 PIGQ PIK3R1 PIKFYVE PIP4P1 PITX2 PJA1 PKD1 PKN2 PKP1 PKP2
PLCG1 PLEC PLEKHA5 PLEKHH2 PLEKHM2 PLPP6 PNMA1 PODXL POLDIP2 POLDIP3 POLQ POLR1G POLR3H PPCS PPP1R15A PPP1R15B PPP1R26 PPP1R9B PPP2R3B PPP4R2 PPP6R1 PPRC1 PRDM10 PRDM11 PRNP
PRPF38B PRR14L PRRC2B PRSS8 PSEN1 PSMD5 PTBP3 PTCD1 PTCH1 PTCHD1 PTHLH PTK2B PTPRF PTPRK PUS3 PXN PXYLP1 PYURF QRICH1 QSOX2 RAB11FIP1 RAB22A RAB35 RAB3GAP1 RABL6
RALB RALGAPB RALGDS RANBP2 RANGAP1 RAPGEF1 RAPGEF6 RASAL1 RASSF8 RASSF9 RBAK RBM14 RBM14-RBM4 RBM34 RBM39 RBM4 RBM4B REEP4 RELA RETREG3 REXO4 RFFL RHBDF1 RHOBTB2 RHOG
RIC8A RIF1 RIMS2 RIPK1 RLF RLIM RMI1 RNF13 RNF130 RNF144B RNF168 RNF185 RNF208 RNF215 RNF216 RNF31 RNF40 ROCK2 RPL29 RPS23 RPS6KA3 RRP12 RTN2 RTN3 RUSC1
RWDD2A RXRA RXRB SACK1G SACK1H SACS SAMD5 SAP130 SCAF11 SCAF8 SDC1 SEC16A SEMA3F SENP3 SENP5 SEPTIN8 SETD1B SETD2 SETD5 SETX SGO1 SH2B1 SH2D4A SH3BP4 SH3PXD2A
SHROOM3 SIAH2 SIN3B SIRT1 SIX1 SKI SLC12A2 SLC12A9 SLC16A1 SLC22A17 SLC25A1 SLC25A22 SLC25A29 SLC35B3 SLC35F6 SLC35G2 SLC37A3 SLC38A10 SLC38A12 SLC39A9 SLC41A1 SLC4A2 SLC5A3 SLC7A8 SLC9A5
SLF2 SLFN5 SMAD2 SMAD5 SMC4 SMG6 SMIM3 SMN1 SMN2 SMPD4 SMURF2 SMYD4 SMYD5 SNAI2 SNIP1 SNX17 SNX21 SON SOS1 SOX12 SOX13 SPACDR SPCS2 SPOCK3 SPOP
SPTAN1 SPTBN1 SQLE SQSTM1 SRCAP SRGAP3 SRPK1 SRRM2 SRSF12 SRSF4 SRSF8 SSH1 SSH2 ST14 ST3GAL2 STARD7 STAT2 STAU1 STIL STIP1 STK40 STKLD1 STOX2 STX17 STX6
SUGP2 SUOX SURF6 SUSD5 SUSD6 SUV39H2 SVEP1 SYDE1 SYNE2 SYNGR1 SYNJ2 SYS1 TAF8 TAF9B TAPBP TARDBP TASOR2 TATDN2 TBC1D2B TBC1D8B TBC1D9 TEAD1 TEAD2 TEDC2 TEFM
TESK1 TEX2 TFB2M TFCP2 TGFB1 THAP12 THEM6 THRB THSD4 THTPA THUMPD3 TIAL1 TINF2 TLCD3A TLE3 TLR6 TM4SF19 TMBIM1 TMCC3 TMEM127 TMEM184A TMEM201 TMEM243 TMEM248 TMEM63C
TMEM81 TMPRSS11E TMX4 TNFAIP8 TNFRSF21 TNFSF13 TNRC18 TNRC6A TNS3 TOB1 TOLLIP TOP3A TOPORS TP53BP2 TP73 TPM3 TRADD TRANK1 TRAPPC4 TRIM13 TRIM2 TRIM27 TRIM29 TRIM47 TRIM56
TRIO TRIP11 TRMT10C TSC22D1 TSFM TSHZ1 TSKU TSLIG3A TSNAX TSPAN9 TSPYL1 TSPYL2 TSPYL6 TST TUBB3 TUT7 TXLNA UBAC1 UBALD1 UBAP1 UBE2I UBE2L3 UBE2L5 UBE2Z UBE3A
UBL4A UBN2 UBQLN4 UMPS UPF3A UPRT UQCC5 USF3 USP31 USP38 USP42 USP47 USP54 UVRAG VANGL1 VANGL2 VEGFA VEGFB VGLL4 VIPR1 VPS13B VPS13D VSIR VSNL1 WASF2
WASF3 WDCP WDR3 WDR5B WDR6 WDR7 WIZ WNK1 WTAP WTIP WWC2 XRRA1 XYLT2 YKT6 YLPM1 YTHDF3 ZBTB1 ZBTB11 ZBTB14 ZBTB17 ZBTB18 ZBTB38 ZBTB4 ZBTB42 ZBTB7B
ZBTB8A ZC3H13 ZC3H7B ZCCHC3 ZDHHC23 ZDHHC24 ZDHHC3 ZDHHC5 ZDHHC9 ZFAND5 ZFHX2 ZFP1 ZFP36L2 ZFP41 ZFP62 ZFP64 ZFR ZHX1 ZKSCAN3 ZKSCAN4 ZMAT3 ZMIZ2 ZNF106 ZNF124 ZNF136
ZNF146 ZNF185 ZNF205 ZNF235 ZNF24 ZNF248 ZNF267 ZNF280D ZNF319 ZNF324 ZNF324B ZNF346 ZNF362 ZNF385A ZNF397 ZNF444 ZNF449 ZNF507 ZNF512B ZNF518A ZNF526 ZNF592 ZNF609 ZNF628 ZNF638
ZNF639 ZNF646 ZNF652 ZNF654 ZNF670 ZNF696 ZNF7 ZNF711 ZNF746 ZNF777 ZNF780A ZNF787 ZNF791 ZNF830 ZNF836 ZNF841 ZNFX1 ZNHIT3 ZNRF2 ZSCAN12 ZSCAN29 ZSWIM1 ZWILCH ZXDA ZXDB
ZZZ3
